# TMEM106B

Organism: Homo sapiens
Source: miEAA, miRTarBase mature

microRNAs (66):
- hsa-miR-7-5p
- hsa-miR-3714
- hsa-miR-510-3p
- hsa-miR-574-5p
- hsa-miR-6083
- hsa-miR-8052
- hsa-miR-4258
- hsa-miR-5584-3p
- hsa-miR-365a-5p
- hsa-miR-4740-3p
- hsa-miR-6778-3p
- hsa-miR-19b-3p
- hsa-miR-145-3p
- hsa-miR-30b-5p
- hsa-miR-6077
- hsa-miR-4289
- hsa-miR-4752
- hsa-miR-1252-5p
- hsa-miR-376c-3p
- hsa-miR-1206
- hsa-miR-651-3p
- hsa-miR-6727-3p
- hsa-miR-4722-3p
- hsa-miR-19a-3p
- hsa-miR-7156-3p
- hsa-miR-122-3p
- hsa-miR-3190-3p
- hsa-miR-8084
- hsa-miR-6511a-5p
- hsa-miR-1910-3p
- hsa-miR-670-3p
- hsa-miR-4635
- hsa-miR-190a-3p
- hsa-miR-6864-5p
- hsa-miR-10a-5p
- hsa-miR-877-5p
- hsa-miR-1292-3p
- hsa-miR-223-5p
- hsa-miR-6747-3p
- hsa-miR-1976
- hsa-miR-6867-5p
- hsa-miR-6124
- hsa-miR-148a-5p
- hsa-miR-3924
- hsa-miR-375-3p
- hsa-miR-1255b-5p
- hsa-miR-4279
- hsa-miR-6833-5p
- hsa-miR-5011-5p
- hsa-miR-6126
- hsa-miR-4738-3p
- hsa-miR-567
- hsa-miR-1255a
- hsa-miR-526b-5p
- hsa-miR-6789-3p
- hsa-miR-1247-3p
- hsa-miR-297
- hsa-miR-5582-3p
- hsa-miR-4302
- hsa-miR-6807-5p
- hsa-miR-3199
- hsa-miR-6516-3p
- hsa-miR-4707-3p
- hsa-miR-4438
- hsa-miR-365b-5p
- hsa-miR-7151-3p
